# Amentoflavone

Organism: Homo sapiens
Source: DSigDB
Evidence: PubChem bioassay activity

Targets (17):
- VCP (valosin containing protein): IC50 8.984 uM
- PPP1CA (protein phosphatase 1 catalytic subunit alpha)
- ATG4B (autophagy related 4B cysteine peptidase)
- PAFAH1B2 (platelet activating factor acetylhydrolase 1b catalytic subunit 2)
- HPGD (15-hydroxyprostaglandin dehydrogenase): Potency 14.1254 uM
- PLA2G7 (phospholipase A2 group VII)
- PAFAH1B3 (platelet activating factor acetylhydrolase 1b catalytic subunit 3)
- PAFAH2 (platelet activating factor acetylhydrolase 2)
- FGF22 (fibroblast growth factor 22)
- POLH (DNA polymerase eta): Potency 17.7828 uM; Potency 33.8078 uM
- FEN1 (flap structure-specific endonuclease 1): Potency 44.6684 uM; Potency 47.7548 uM
- POLK (DNA polymerase kappa): Potency 79.4328 uM
- MAPT (microtubule associated protein tau): Potency 14.1254 uM
- MCL1 (MCL1 apoptosis regulator, BCL2 family member): IC50 1.63407 uM
- PLA2G1B (phospholipase A2 group IB)
- RBBP8 (RB binding protein 8, endonuclease)
- POLI (DNA polymerase iota): Potency 31.6228 uM
